Organism: Homo sapiens
Source: DrugCentral

Targets (17):
- SLC6A3 (solute carrier family 6 member 3): pKi 6.353; transporter
- SLC22A2 (solute carrier family 22 member 2): pIC50 5.66; transporter
- ESR1 (estrogen receptor 1): agonist; mechanism of action; pKd 9.83; nuclear hormone receptor
- SLC6A4 (solute carrier family 6 member 4): pKi 7.538; transporter
- ADORA2A (adenosine A2a receptor): pKi 4.93; gpcr
- OPRM1 (opioid receptor mu 1): pKi 4.964; gpcr
- NR3C1 (nuclear receptor subfamily 3 group C member 1): pKi 6.11; nuclear hormone receptor
- OPRK1 (opioid receptor kappa 1): pKi 4.985; gpcr
- NR1I3 (nuclear receptor subfamily 1 group I member 3): pIC50 5.52; nuclear hormone receptor
- SHBG (sex hormone binding globulin): pKd 6.81; secreted
- SLC47A2 (solute carrier family 47 member 2): pIC50 4.69; transporter
- ADORA3 (adenosine A3 receptor): pKi 4.73; gpcr
- AR (androgen receptor): pIC50 7.3; nuclear hormone receptor
- AOX1 (aldehyde oxidase 1): pIC50 6.244; enzyme
- ESR2 (estrogen receptor 2): pIC50 8.09; nuclear hormone receptor
- SLC47A1 (solute carrier family 47 member 1): pIC50 4.68; transporter
- SLC6A2 (solute carrier family 6 member 2): pKi 6.022; transporter

Compound: ethinylestradiol
